positive regulation of coagulation
Homo sapiens, Harmonizome dataset GO Biological Process Annotations 2015

Any process that activates or increases the frequency, rate or extent of coagulation. (Gene Ontology, GO_0050820)

Link: http://amigo.geneontology.org/amigo/term/GO:0050820
Set type: biological process

Genes (27):
ANO6, APOH, CD36, CPB2, DMTN, ENPP4, F12, F2, F2R, F3, F7, HPSE, HRG, NFE2L2, PDPN, PLEK, PLG, PSEN1, PSEN2, PTPRJ, SELP, SERPINE1, SERPINF2, THBD, THBS1,
TLR4, USF1
